GO term: protein-N-terminal glutamine amidohydrolase activity
Species: Xenopus laevis
Database: Gene Ontology annotations
Description: Catalysis of the reaction: N-terminal L-glutaminyl-[protein] + H2O = N-terminal L-glutamyl-[protein] + NH4+. This reaction is the deamidation of an N-terminal glutamine residue of a protein.
Identifier: GO:0070773
Synonyms: NtQ-amidase activity
Parent terms: is a hydrolase activity, acting on carbon-nitrogen (but not peptide) bonds, in linear amides; is a catalytic activity, acting on a protein
Aspect: molecular function
Evidence codes: IEA electronic annotation; ISS sequence or structural similarity

Genes annotated directly (1):
- ntaq1.S (N-terminal glutamine amidase 1 S homeolog): enables, IEA; ISS
